# positive regulation of glutamate secretion, neurotransmission (GO:1903296)

Organism: Mus musculus
Source: miEAA, GO Annotations indirect mature

microRNAs (3):
mmu-miR-362-5p, mmu-miR-340-5p, mmu-miR-758-3p
